Disease: developmental and epileptic encephalopathy 90
Species: Xenopus laevis
Database: Alliance of Genome Resources disease annotations
Description: A developmental and epileptic encephalopathy characterized by onset of refractory seizures in the first days or months of life that has material basis in hemizygous or heterozygous mutation in the FGF13 gene on chromosome Xq26.
Identifier: DOID:0070381
Synonyms: DEE90
Parent terms: is a early infantile epileptic encephalopathy; is a X-linked monogenic disease; is a developmental and epileptic encephalopathy
Evidence codes: IEA electronic annotation

Associated genes (2):
- fgf13.L (fibroblast growth factor 13 L homeolog): implicated via orthology, IEA based on FGF13 (Hsa)
- fgf13.S (fibroblast growth factor 13 S homeolog): implicated via orthology, IEA based on FGF13 (Hsa)
